Organism: Homo sapiens
Source: miEAA, NPInter precursor

microRNAs (2):
hsa-mir-122, hsa-mir-137

microRNA set: GNPDA2
